microRNA set: RAB40C
Species: Homo sapiens
Database: miEAA, NPInter mature

microRNAs (6):
hsa-miR-143-3p, hsa-miR-214-3p, hsa-miR-3150a-3p, hsa-miR-499a-3p, hsa-miR-597-5p, hsa-miR-761
